Organism: Saccharomyces cerevisiae S288C
Source: Alliance of Genome Resources disease annotations
Evidence codes: IEA electronic annotation

Associated genes (1):
- CTS2 (putative chitinase): marker via orthology, IEA based on CHIA (Hsa)

Disease: sinusitis
A paranasal sinus disease involving inflammation of the paranasal sinuses resulting from bacterial, fungal, viral infection, allergic or autoimmune issues. Symptoms can include fever, weakness, fatigue, cough and congestion. There may also be mucus drainage in the back of the throat, called postnasal drip.
Identifier: DOID:0050127
Synonyms: Sinusitides
Parent terms: is a paranasal sinus disease; is a Inflammation; is a Respiratory Tract Infections
